Organism: Homo sapiens
Source: Enrichr library Virus-Host PPI P-HIPSTer 2020
Set type: human proteins that interact, or are predicted to interact, with a virus or viral protein
Resource: http://phipster.org/

Genes (13):
- ATM (ATM serine/threonine kinase)
- BRCA1 (BRCA1 DNA repair associated)
- ELAVL1 (ELAV like RNA binding protein 1)
- GRB2 (growth factor receptor bound protein 2)
- MDM2 (MDM2 proto-oncogene)
- NPM1 (nucleophosmin 1)
- SRC (SRC proto-oncogene, non-receptor tyrosine kinase)
- STAT1 (signal transducer and activator of transcription 1)
- STAT3 (signal transducer and activator of transcription 3)
- TAP2 (transporter 2, ATP binding cassette subfamily B member)
- TERF2 (telomeric repeat binding factor 2)
- TK1 (thymidine kinase 1)
- VCP (valosin containing protein)

Gene list: Human papillomavirus type 84 putative replication protein E1 (gene: E1)
